cerebellar ataxia type 42
Xenopus tropicalis, Alliance of Genome Resources disease annotations

An autosomal dominant cerebellar ataxia characterized by gait instability, dysarthria, nystagmus, and saccadic pursuits with variable age of onset and severity and slow progression that has material basis in heterozygous mutation of the CACNA1G gene on chromosome 17q21.

Identifier: DOID:0111742
Synonyms: CACNA1G-RELATED DISORDERS; SCA42; spinocerebellar ataxia 42; SPINOCEREBELLAR ATAXIA TYPE 42
Parent terms: is a autosomal dominant cerebellar ataxia
Evidence codes: IEA electronic annotation

Associated genes (1):
- cacna1g (calcium channel, voltage-dependent, T type, alpha 1G subunit): implicated via orthology, IEA based on CACNA1G (Hsa), Cacna1g (Mmu)
